# poly-ADP-D-ribose modification-dependent protein binding

Organism: Homo sapiens
Source: Gene Ontology annotations
Aspect: molecular function
Evidence codes: IDA direct assay; IEA electronic annotation; ISS sequence or structural similarity

Binding to a protein upon poly-ADP-ribosylation of the target protein.

Genes annotated directly (5):
- MACROH2A1 (macroH2A.1 histone): enables, ISS (part of regulation of oxidative phosphorylation; part of regulation of NAD metabolic process; occurs in nucleus; has input PARP1; directly negatively regulates NAD+ poly-ADP-ribosyltransferase activity)
- CHD1L (chromodomain helicase DNA binding protein 1 like): enables, IDA PMID:29220652; IDA PMID:29220653; IDA PMID:34486521; IDA (part of DNA repair; occurs in site of DNA damage; directly positively regulates ATP-dependent chromatin remodeler activity) PMID:34486521; 1 more
- PARP2 (poly(ADP-ribose) polymerase 2): enables, IDA (part of DNA repair; occurs in site of DNA damage; has input PARP1; directly positively regulates NAD+ poly-ADP-ribosyltransferase activity) PMID:30104678
- HTATSF1 (HIV-1 Tat specific factor 1): enables, IDA (has input RPA1) PMID:35597237
- CGAS (cyclic GMP-AMP synthase): enables, ISS; IEA

Identifier: GO:0160004
Parent terms: is a ADP-D-ribose modification-dependent protein binding
